Arteries
Rattus norvegicus, miEAA, miRWalk Organs mature

microRNAs (5):
rno-miR-145-5p, rno-miR-21-5p, rno-miR-221-3p, rno-miR-222-3p, rno-miR-31a-5p
